Organism: Homo sapiens
Source: Enrichr library PFOCR Pathways 2023
Set type: genes read from a pathway figure of a published paper
Resource: https://pfocr.wikipathways.org/

Genes (13):
- CD28 (CD28 molecule)
- TRAF5 (TNF receptor associated factor 5)
- APC (APC regulator of Wnt signaling pathway)
- TRAF6 (TNF receptor associated factor 6)
- MAK (male germ cell associated kinase)
- CD86 (CD86 molecule)
- CD48 (CD48 molecule)
- BTLA (B and T lymphocyte associated)
- ZAP70 (zeta chain of T cell receptor associated protein kinase 70)
- CTLA4 (cytotoxic T-lymphocyte associated protein 4)
- TRAF2 (TNF receptor associated factor 2)
- CD80 (CD80 molecule)
- LAG3 (lymphocyte activating 3)

Gene set: PMC7886986 F1
Study: PMC7886986
